Organism: Sus scrofa
Source: Gene Ontology annotations
Aspect: biological process
Evidence codes: IEA electronic annotation

Genes annotated directly (3):
- APOE (apolipoprotein E): involved in, IEA
- TREM2 (triggering receptor expressed on myeloid cells 2): involved in, IEA
- APOB (apolipoprotein B): involved in, IEA

Further genes annotated to more specific terms (20):
ABCG4, ADAM17, ADTRP, CD81, CD9, CDH13, CES1, FCER1G, ITGB1, ITGB2, LPL, MIA3, MYD88, RXRA, SCARB1, SREBF2, SYK, TGFB1, TLR4, TLR6

GO term: cellular response to lipoprotein particle stimulus
Any process that results in a change in state or activity of a cell (in terms of movement, secretion, enzyme production, gene expression, etc.) as a result of a lipoprotein particle stimulus.
Identifier: GO:0071402
Parent terms: is a cellular response to stimulus
Child terms with annotated genes: lipoprotein particle mediated signaling (3); cellular response to high density lipoprotein particle stimulus (3); cellular response to low-density lipoprotein particle stimulus (18)
